microRNA: rno-let-7c-2-3p
Species: Rattus norvegicus
Database: miRDB v6.0
Method: targets predicted by MirTarget, scored from 50 to 100; a score above 80 is most likely real

Predicted targets, score 80 to 90 (145):
- Srsf1 (serine and arginine rich splicing factor 1)
- C6 (complement C6)
- Abcb1a (ATP binding cassette subfamily B member 1A)
- Canx (calnexin)
- Tmem215 (transmembrane protein 215)
- Lin54 (lin-54 DREAM MuvB core complex component)
- Mt4 (metallothionein 4)
- Erf (Ets2 repressor factor)
- Cldn12 (claudin 12)
- Zbtb39 (zinc finger and BTB domain containing 39)
- Hook3 (hook microtubule-tethering protein 3)
- Fbxo43 (F-box protein 43)
- Rcan2 (regulator of calcineurin 2)
- Pbk (PDZ binding kinase)
- Calu (calumenin)
- Cul1 (cullin 1)
- Zfp219 (zinc finger protein 219)
- Crebzf (CREB/ATF bZIP transcription factor)
- Aak1 (AP2 associated kinase 1)
- Golga2 (golgin A2)
- Arih1 (ariadne RBR E3 ubiquitin protein ligase 1)
- Zcchc24 (zinc finger CCHC-type containing 24)
- Fa2h (fatty acid 2-hydroxylase)
- Psip1 (PC4 and SRSF1 interacting protein 1)
- Klhl24 (kelch-like family member 24)
- Cfl2 (cofilin 2)
- Rfx7 (regulatory factor X, 7)
- Ltn1 (listerin E3 ubiquitin protein ligase 1)
- G2e3 (G2/M-phase specific E3 ubiquitin protein ligase)
- Laptm4a (lysosomal protein transmembrane 4 alpha)
- Cacna1b (calcium voltage-gated channel subunit alpha1 B)
- Mbnl2 (muscleblind-like splicing regulator 2)
- Insyn2a (inhibitory synaptic factor 2A)
- Camta1 (calmodulin binding transcription activator 1)
- Dcaf6 (DDB1 and CUL4 associated factor 6)
- Pafah1b1 (platelet-activating factor acetylhydrolase 1b, regulatory subunit 1)
- Ptms (parathymosin)
- Eif3e (eukaryotic translation initiation factor 3 subunit E)
- Cdh17 (cadherin 17)
- Tank (TRAF family member-associated NFKB activator)
- Crispld1 (cysteine-rich secretory protein LCCL domain containing 1)
- Kti12 (KTI12 chromatin associated)
- Hes1 (hes family bHLH transcription factor 1)
- Sephs1 (selenophosphate synthetase 1)
- Atad2 (ATPase family, AAA domain containing 2)
- Scx (scleraxis bHLH transcription factor)
- Col11a1 (collagen type XI alpha 1 chain)
- Nin (ninein)
- Sft2d2 (SFT2 domain containing 2)
- Sem1 (SEM1 26S proteasome subunit)
- Unc79 (unc-79 subunit of NALCN channel complex)
- Mon2 (MON2 regulator of endosome-to-Golgi trafficking)
- Hmgcr (3-hydroxy-3-methylglutaryl-CoA reductase)
- Mphosph10 (M-phase phosphoprotein 10)
- Trhde (thyrotropin-releasing hormone degrading enzyme)
- Dll4 (delta like canonical Notch ligand 4)
- Xrcc2 (X-ray repair cross complementing 2)
- Ctsl (cathepsin L)
- Tslig2 (tRNA splicing ligase complex subunit 2)
- Zbtb14 (zinc finger and BTB domain containing 14)
- Efs (embryonal Fyn-associated substrate)
- Cnnm4 (cyclin and CBS domain divalent metal cation transport mediator 4)
- Dcaf7 (DDB1 and CUL4 associated factor 7)
- Tgfb3 (transforming growth factor, beta 3)
- Lrrtm4 (leucine rich repeat transmembrane neuronal 4)
- Tipin (timeless interacting protein)
- Akap12 (A-kinase anchoring protein 12)
- Med14 (mediator complex subunit 14)
- Srsf2 (serine and arginine rich splicing factor 2)
- Itm2c (integral membrane protein 2C)
- Ccrl2 (C-C motif chemokine receptor like 2)
- Fscn1 (fascin actin-bundling protein 1)
- Tns3 (tensin 3)
- Tbl1xr1 (TBL1X/Y related 1)
- Eif4a2 (eukaryotic translation initiation factor 4A2)
- Ube2b (ubiquitin-conjugating enzyme E2B)
- Srsf11 (serine and arginine rich splicing factor 11)
- Brd1 (bromodomain containing 1)
- Klhdc2 (kelch domain containing 2)
- Ythdf3 (YTH N6-methyladenosine RNA binding protein F3)
- Wdr35 (WD repeat domain 35)
- Rpgrip1l (Rpgrip1-like)
- Relch (RAB11 binding and LisH domain, coiled-coil and HEAT repeat containing)
- Appbp2 (amyloid beta precursor protein binding protein 2)
- Fcrl2 (Fc receptor-like 2)
- Sowahc (sosondowah ankyrin repeat domain family member C)
- Gimd1 (GIMAP family P-loop NTPase domain containing 1)
- Rhot1 (ras homolog family member T1)
- Trpm7 (transient receptor potential cation channel, subfamily M, member 7)
- Dclk3 (doublecortin-like kinase 3)
- Tusc3 (tumor suppressor candidate 3)
- Ly6g6e (lymphocyte antigen 6 family member G6E)
- Mark1 (microtubule affinity regulating kinase 1)
- Aff4 (ALF transcription elongation factor 4)
- Gtf2i (general transcription factor II I)
- Ddx21 (DExD-box helicase 21)
- Tpm1 (tropomyosin 1)
- Olfm3 (olfactomedin 3)
- Cnpy4 (canopy FGF signaling regulator 4)
- Mitf (melanocyte inducing transcription factor)
- Ralgds (ral guanine nucleotide dissociation stimulator)
- Hnrnpa1 (heterogeneous nuclear ribonucleoprotein A1)
- Ppp1r2 (protein phosphatase 1, regulatory (inhibitor) subunit 2)
- Spen (spen family transcriptional repressor)
- Nedd9 (neural precursor cell expressed, developmentally down-regulated 9)
- Cpsf6 (cleavage and polyadenylation specific factor 6)
- Usp25 (ubiquitin specific peptidase 25)
- Gpalpp1 (GPALPP motifs containing 1)
- Sfrp2 (secreted frizzled-related protein 2)
- Slc23a2 (solute carrier family 23 member 2)
- Ik (IK cytokine)
- Gp1ba (glycoprotein Ib platelet subunit alpha)
- Wnt5a (Wnt family member 5A)
- Spock3 (SPARC/osteonectin, cwcv and kazal like domains proteoglycan 3)
- Eps15l1 (epidermal growth factor receptor pathway substrate 15-like 1)
- Selenok (selenoprotein K)
- Usp26 (ubiquitin specific peptidase 26)
- Rprd1b (regulation of nuclear pre-mRNA domain containing 1B)
- Lrrc32 (leucine rich repeat containing 32)
- Slc39a10 (solute carrier family 39 member 10)
- Ppp1r15b (protein phosphatase 1, regulatory subunit 15B)
- Eif4enif1 (eukaryotic translation initiation factor 4E nuclear import factor 1)
- Trim63 (tripartite motif containing 63)
- Plcb4 (phospholipase C, beta 4)
- Tcf7l2 (transcription factor 7 like 2)
- Prpf38b (pre-mRNA processing factor 38B)
- Hectd2 (HECT domain E3 ubiquitin protein ligase 2)
- Gulp1 (GULP PTB domain containing engulfment adaptor 1)
- Dcaf10 (DDB1 and CUL4 associated factor 10)
- Slc44a1 (solute carrier family 44 member 1)
- Masp1 (MBL associated serine protease 1)
- Lrp6 (LDL receptor related protein 6)
- Arid4a (AT-rich interaction domain 4A)
- Cnbp (CCHC-type zinc finger, nucleic acid binding protein)
- Ncf1 (neutrophil cytosolic factor 1)
- Pcgf5 (polycomb group ring finger 5)
- Cert1 (ceramide transporter 1)
- Qki (QKI, KH domain containing RNA binding)
- 9330159F19Rikl (RIKEN cDNA 9330159F19 gene like)
- Nfkbia (NFKB inhibitor alpha)
- Bmal1 (basic helix-loop-helix ARNT like 1)
- Tmem39a (transmembrane protein 39a)
- Mageb16 (MAGE family member B16)
- Cacna1c (calcium voltage-gated channel subunit alpha1 C)
- Usp42 (ubiquitin specific peptidase 42)

Predicted targets, score 90 to 100 (109):
- Akap9 (A-kinase anchoring protein 9)
- Ap1s3 (adaptor related protein complex 1 subunit sigma 3)
- Arap2 (ArfGAP with RhoGAP domain, ankyrin repeat and PH domain 2)
- Arhgef3 (Rho guanine nucleotide exchange factor 3)
- Arid4b (AT-rich interaction domain 4B)
- Bdnf (brain-derived neurotrophic factor)
- Bltp1 (bridge-like lipid transfer protein family member 1)
- Brf2 (BRF2 general transcription factor 3B subunit)
- Btaf1 (B-TFIID TATA-box binding protein associated factor 1)
- Capza2 (capping actin protein of muscle Z-line subunit alpha 2)
- Carmil1 (capping protein regulator and myosin 1 linker 1)
- Casp8ap2 (caspase 8 associated protein 2)
- Cbx5 (chromobox 5)
- Ccdc126 (coiled-coil domain containing 126)
- Ccnq (cyclin Q)
- Cep76 (centrosomal protein 76)
- Chd1 (chromodomain helicase DNA binding protein 1)
- Cilk1 (ciliogenesis associated kinase 1)
- Cnot6l (CCR4-NOT transcription complex, subunit 6-like)
- Col13a1 (collagen type XIII alpha 1 chain)
- Col4a1 (collagen type IV alpha 1 chain)
- Dcaf1 (DDB1 and CUL4 associated factor 1)
- Dcun1d4 (defective in cullin neddylation 1 domain containing 4)
- Dennd2b (DENN domain containing 2B)
- Dll1 (delta like canonical Notch ligand 1)
- Dnali1 (dynein, axonemal, light intermediate chain 1)
- Dock1 (dedicator of cyto-kinesis 1)
- Dock11 (dedicator of cytokinesis 11)
- Ebf3 (EBF transcription factor 3)
- Emp2 (epithelial membrane protein 2)
- F3 (coagulation factor III, tissue factor)
- Fancd2os (FANCD2 opposite strand)
- Fnip1 (folliculin interacting protein 1)
- Frs2 (fibroblast growth factor receptor substrate 2)
- Gdap2 (ganglioside-induced differentiation-associated-protein 2)
- Gls (glutaminase)
- Gnai1 (G protein subunit alpha i1)
- Hip1 (huntingtin interacting protein 1)
- Hmgxb4 (HMG-box containing 4)
- Hnrnpd (heterogeneous nuclear ribonucleoprotein D)
- Hycc2 (hyccin PI4KA lipid kinase complex subunit 2)
- Ier5 (immediate early response 5)
- Irf6 (interferon regulatory factor 6)
- Irx3 (iroquois homeobox 3)
- Itga6 (integrin subunit alpha 6)
- Jag1 (jagged canonical Notch ligand 1)
- Kdm2b (lysine demethylase 2B)
- Kif11 (kinesin family member 11)
- Klf3 (KLF transcription factor 3)
- Kmt2e (lysine methyltransferase 2E)
- Lrrc7 (leucine rich repeat containing 7)
- Lypla1 (lysophospholipase 1)
- Mageb4 (MAGE family member B4)
- Mef2d (myocyte enhancer factor 2D)
- Mex3b (mex-3 RNA binding family member B)
- Mllt10 (MLLT10, histone lysine methyltransferase DOT1L cofactor)
- Mospd2 (motile sperm domain containing 2)
- Nasp (nuclear autoantigenic sperm protein)
- Nfyb (nuclear transcription factor Y subunit beta)
- Npy1r (neuropeptide Y receptor Y1)
- Nudt4 (nudix hydrolase 4)
- Nup35 (nucleoporin 35)
- Nxt2 (nuclear transport factor 2-like export factor 2)
- Olfml2b (olfactomedin-like 2B)
- Pias1 (protein inhibitor of activated STAT, 1)
- Plag1 (PLAG1 zinc finger)
- Plppr5 (phospholipid phosphatase related 5)
- Pnisr (PNN interacting serine and arginine rich protein)
- Ppp4r2 (protein phosphatase 4, regulatory subunit 2)
- Ppp4r3b (protein phosphatase 4, regulatory subunit 3B)
- Prelid3b (PRELI domain containing 3B)
- Psd2 (pleckstrin and Sec7 domain containing 2)
- Pum2 (pumilio RNA-binding family member 2)
- Rab3gap2 (RAB3 GTPase activating non-catalytic protein subunit 2)
- Rabggtb (Rab geranylgeranyltransferase subunit beta)
- Rev3l (REV3 like, DNA directed polymerase zeta catalytic subunit)
- Ripk2 (receptor-interacting serine-threonine kinase 2)
- Rtn1 (reticulon 1)
- Saxo6 (stabilizer of axonemal microtubules 6)
- Scn7a (sodium voltage-gated channel alpha subunit 7)
- Senp7 (SUMO specific peptidase 7)
- Septin9 (septin 9)
- Serinc1 (serine incorporator 1)
- Sfpq (splicing factor proline and glutamine rich)
- Sgtb (small glutamine rich tetratricopeptide repeat co-chaperone beta)
- Shisa3 (shisa family member 3)
- Slc18a2 (solute carrier family 18 member A2)
- Smarca5 (SNF2 related chromatin remodeling ATPase 5)
- Sox9 (SRY-box transcription factor 9)
- Spast (spastin)
- Spry2 (sprouty RTK signaling antagonist 2)
- Syf2 (SYF2 pre-mRNA-splicing factor)
- Syngr3 (synaptogyrin 3)
- Syvn1 (synoviolin 1)
- Tcf3 (transcription factor 3)
- Tle1 (TLE family member 1, transcriptional corepressor)
- Tle4 (TLE family member 4, transcriptional corepressor)
- Tob1 (transducer of ErbB-2.1)
- Tra2a (transformer 2 alpha)
- Tut4 (terminal uridylyl transferase 4)
- Ubtf (upstream binding transcription factor)
- Usp32 (ubiquitin specific peptidase 32)
- Vezf1 (vascular endothelial zinc finger 1)
- Virma (vir like m6A methyltransferase associated)
- Zfp26 (zinc finger protein 26)
- Zfp280d (zinc finger protein 280D)
- Zfp518a (zinc finger protein 518A)
- Zfyve16 (zinc finger FYVE-type containing 16)
- Zmym6 (zinc finger MYM-type containing 6)

Transcript models since retired from RefSeq, score 80 or more (3):
NM_001106690, NM_001107223, NM_001134361
